Organism: Homo sapiens
Source: Enrichr library Rummagene signatures
Set type: gene sets mined from supplementary tables of open-access papers
Resource: https://rummagene.com/

Labelled up (34):
PRG2, PSD4, PTGER4, PTGS2, PTTG1IP, RAB43, RAP1GAP, RELL1, RFX8, RGS2, RLBP1, RNF180, RORB, RPE65, SCN2A, SEMA4C, SEPSECS, SERPINB5, SGK2, SLC15A5, SLC18A2, SLC20A1, SLC2A1, SLC2A13, SLC2A14,
SLC2A3, SLC38A4, SLC44A5, SLC4A8, SLCO1C1, SMPDL3A, SNIP1, SOX12, SPINT1

Gene list: PMC7229173-41467 2020 16199 MOESM4 ESM.xlsx-UP-Unnamed 5
Study: PMC7229173
